Organism: Rattus norvegicus
Source: Reactome, Enrichment Map gene sets
Note: members projected from human orthologs

Genes (20):
Fgf8, Fgf20, Grb2, Fgf9, Sos1, Shc1, Fgf16, Fgf18, Fgf23, Hras, Fgf6, Nras, Fgf17, Fgf1, Fgfr4, Fgf19, Kras, Fgf4, Fgf2, Klb

Pathway: SHC-mediated cascade:FGFR4
Identifier: 10186517
